Organism: Homo sapiens
Source: Human Protein Atlas

Genes (172):
PVR, FSHR, ADGRB1, GP2, OSMR, PGRMC1, CRHR2, IL1R1, ANTXR2, IL7R, MPIG6B, CUBN, FCGR3A, LRP8, PRLR, ITGB3, DAG1, CD209, MET, TGFBR2, NRP1, FCAR, SORL1, CELSR1, ANTXR1,
FGFR4, ZP4, LDLRAD2, LEPR, CDHR1, IGSF1, GRM3, IL17RA, TREM1, NRP2, ZP2, IL9R, IL4R, FLT4, PLA2R1, ROR1, CD40, ITGA4, ASGR1, IL1RAP, ADGRF1, TREM2, ADGRA3, PTPRD, DDR1,
LAIR2, NPTXR, IMPG2, PILRB, IL33R, IL11RA, TGFBR3, IGFLR1, NCAM1, GABRA2, EPHA3, KIR2DL4, CD160, CLEC4M, TNFRSF18, BTLA, FGFR3, TEK, EGFR, ADGRG1, TNFRSF11A, ACE2, CSF1R, TSHR, GABBR1,
HSPA1A, IL13RA1, DPP4, CD200R1, PTPRO, FCRL5, RTN4RL2, PILRA, GRIK2, FLT1, CD274, ADGRE3, EPHA7, ERBB3, PLXNA4, GFRA2, NECTIN1, PTPRR, FCGR3B, CRLF2, IL17RE, SSC5D, CD300A, LILRA5, CD44,
IL6R, PTPRS, ATRN, IL15RA, GRM5, TNFRSF25, NECTIN4, ACVR1C, SLAMF1, TLR4, TNFRSF6B, ADGRB2, PDGFRA, IL22RA2, TNFRSF1A, IL6ST, GHR, FOLR1, TIE1, PGRMC2, CSF2RA, EPOR, CD80, PTK7, IL5RA,
EPHA8, FAS, IL12RB1, IFNLR1, ITGA9, IL12RB2, PLAUR, OLR1, AGER, PKHD1, FGFR2, IL17RB, GRIA3, PDCD1LG2, GPR162, ADGRE5, FCER2, ZP3, EPHA10, ILDR1, GFRA4, CSF3R, PTPRF, TNFRSF1B, KDR,
CXADR, IMPG1, IFNAR2, ACVRL1, IDE, TGFBR1, FOLR3, EPHB2, TNFRSF11B, LRP1, TFRC, CRLF1, OSCAR, FOLR2, FCMR, PLXNB1, LILRA2, IL1R2, GRIA4, LIFR, NETO1, RTN4RL1

Gene class: Receptor
